GO term: auditory behavior
Species: Bos taurus
Database: Gene Ontology annotations
Description: The behavior of an organism in response to a sound.
Identifier: GO:0031223
Synonyms: auditory behaviour; behavioral response to sound; behavioural response to sound
Parent terms: is a mechanosensory behavior; part of response to auditory stimulus
Child terms with annotated genes: vocal learning (4)
Aspect: biological process
Evidence codes: IEA electronic annotation

Genes annotated directly (2):
- TIFAB (TIFA inhibitor): involved in, IEA
- NEUROG1 (neurogenin 1): involved in, IEA

Further genes annotated to more specific terms (4):
- CNTNAP2 (contactin associated protein 2)
- HTT (huntingtin)
- NRXN2 (neurexin 2)
- STRA6 (signaling receptor and transporter of retinol STRA6)
